hsa03022 Basal transcription factors
Homo sapiens, miEAA, miRWalk Pathways mature

microRNAs (52):
- hsa-let-7a-5p
- hsa-let-7b-5p
- hsa-let-7c-5p
- hsa-let-7e-5p
- hsa-let-7f-5p
- hsa-miR-1-3p
- hsa-miR-100-5p
- hsa-miR-106b-5p
- hsa-miR-10a-3p
- hsa-miR-122-5p
- hsa-miR-1229-3p
- hsa-miR-132-3p
- hsa-miR-146a-5p
- hsa-miR-155-5p
- hsa-miR-15a-5p
- hsa-miR-16-5p
- hsa-miR-17-5p
- hsa-miR-181a-5p
- hsa-miR-181b-5p
- hsa-miR-192-5p
- hsa-miR-193b-3p
- hsa-miR-197-3p
- hsa-miR-19b-3p
- hsa-miR-21-5p
- hsa-miR-215-5p
- hsa-miR-221-3p
- hsa-miR-23b-3p
- hsa-miR-24-3p
- hsa-miR-25-3p
- hsa-miR-26b-5p
- hsa-miR-30a-5p
- hsa-miR-32-5p
- hsa-miR-324-3p
- hsa-miR-335-5p
- hsa-miR-33a-5p
- hsa-miR-361-5p
- hsa-miR-374b-5p
- hsa-miR-423-5p
- hsa-miR-424-5p
- hsa-miR-484
- hsa-miR-491-5p
- hsa-miR-615-3p
- hsa-miR-7-5p
- hsa-miR-766-3p
- hsa-miR-877-3p
- hsa-miR-877-5p
- hsa-miR-9-5p
- hsa-miR-92b-3p
- hsa-miR-93-5p
- hsa-miR-96-5p
- hsa-miR-98-5p
- hsa-miR-99a-5p
